PMC8573883-12864 2021 8123 MOESM4 ESM.xlsx-hyper Up liver-Gene Name
Homo sapiens, Enrichr library Rummagene signatures

Study: PMC8573883
Set type: gene sets mined from supplementary tables of open-access papers
Resource: https://rummagene.com/

Labelled up (774):
MAP3K21, CDX2, LMO7, SLC27A2, ARMH1, SYSRN, LY75-CD302, GPAM, CYTL1, PBLD, KLHDC7A, LIPC, EHF, C7, SLC17A9, CBLC, PIRT, DENND11, DMGDH, SHISA7, CHKA, CDH2, KCNJ16, TMEM171, ACOT12,
PPM1L, CPA4, SQLE, TMEM9, DSP, UPP2, FMO1, HNF1A, NFAM1, CFTR, RASSF6, SLC35D1, IDO2, GREB1L, TMPRSS11A, SELENOI, GNE, CHRDL2, SLC7A11, KLHL3, TNNT3, GPT2, PPARA, SAR1B, CLIC6,
CYP7A1, CPS1, MTHFD1, FADS2, TRHDE, FHAD1, CPN1, MCOLN2, RHPN2P1, DNAI1, KBTBD7, SLC45A4, LY75, BACH2, CCDC196, SDC2, KCNB2, CARD19, CABYR, HMGCR, DNAH1, TPK1, BTD, NOS1AP, SSMEM1,
MYH8, ZDHHC14, FER, PANK1, MOXD1, RBP2, LYPD6B, HAO2, SLC22A1, NDRG2, SHANK2, CRACDL, ADAD1, FMO5, GALNTL6, GARIN2, SLC15A2, MAT1A, FAM163B, FAM20A, FABP1, ACOX2, MAB21L3, WDR17, ARHGEF10L,
CTNND2, PECR, IGFBP1, NGEF, EGLN3, SLC39A11, XDH, PADI4, CPB1, TTC6, IQGAP2, RHOD, SORD, MGAM, UROC1, TMEM174, TMPRSS6, DHCR24, NRG1, ALDH2, TRIM26, SLC7A9, SLAMF8, PON1, TENT2,
MT3, TMPRSS11B, LGMN, C9, SLC25A13, ATP6V1B1, GRIA1, SMLR1, DAB2, LPIN2, CPA1, NMT2, TST, APOA2, ACOXL, FCRL5, PDZK1, C8B, TMEM52B, HGD, SYT16, POU6F2, GALR3, SYTL3, HPD,
SLC38A4, TINAG, KSR2, STOX1, DDC, MAP3K9, ACSM3, MGAM2, GAD2, MGST2, TMEM98, ATP6V0D2, TMEM51, FGF23, FGL1, HSD17B2, IL21, AUTS2, UPB1, KCNQ1, DAO, CD4, CTNNA3, TAFA2, RASSF5,
ARMC3, TTC39C, DOK6, CAMK1D, SLC25A21, SPTLC3, ASB13, OTOG, MTSS1, CELSR1, SFT2D2, MTHFD2L, GPR39, ITIH2, TRPM2, TMEM45B, WDR72, MTMR7, SLC17A4, TRIM9, KISS1, QSOX1, PAX5, RAMP1, FAM135B,
SLC25A15, RIBC2, CRP, LPO, ATP1B1, DLGAP1, GHSR, GARNL3, SLC9B1, NQO2, SIGLEC24P, FAM3B, RORA, ZNF444, SERPINB6, ENTREP1, ITGA9, HSD11B1, ALS2, GLYCTK, PAH, AGMO, PAX2, ADH1C, SLC39A14,
MDGA2, NRG3, ITIH1, SLC5A1, PERP, HDAC11, A2M, DISP3, CFAP299, ZBTB37, TLE1, APOA4, DNAJC3, APOE, ABAT, ELOVL2, BNIP5, CWH43, TMEM132C, GUSB, RDH16, SLC5A12, SACK1B, CNKSR1, MARVELD3,
GALP, PLA2G12B, ZNF385B, PNLIPRP1, TUBB4A, MAP7, ANKRD31, PIK3AP1, CFAP61, EREG, ZNF804B, KCNN2, CTTNBP2, P2RY2, TMEM63C, AADAC, CFAP58, EHD1, ANKDD1B, NR1H4, BBOX1, SPAM1, KCNQ3, COA7, ADRA1A,
KIF26B, ETNPPL, ABTB2, LGSN, MYH15, EPHX1, ESRP1, INAVA, ST6GALNAC1, TLR3, CLDN3, TFRC, HYAL4, EAF2, CYP2E1, SLC24A1, GPRIN1, SLC19A3, RSPO2, NECTIN1, DPP3, BDH1, ALAS1, FDX1, CFAP43,
SERPINC1, FYB2, GALM, GRHL2, TMC4, LGR5, EHHADH, SLC28A3, SOX9, HAO1, SERPINA6, PPARGC1A, CFAP221, BCL11A, NALF1, MX2, FBP1, TP63, SYT3, FBXO15, ZFP42, SUGCT, POLK, ST8SIA1, ANXA13,
TSPEAR, CHMP4C, KCNH8, TMPRSS11D, POU2AF3, ACMSD, PDZK1P1, IL7, CP, RAB17, COMT, TBX20, NR1I2, TNFSF11, GSTT4, FETUB, PIK3C2G, ABHD17C, FZD5, C1RL, SLC1A2, MYOD1, CDHR2, GLUD2, STPG1,
LHX2, FREM1, FCRL6, OASL, NAV2, RIMBP2, ANKS4B, VTN, INHBC, PLA2G1B, DIO1, LAX1, ADH4, HNF4G, ILDR2, TCF21, MX1, TMEM140, HSD17B6, ABCA4, ST3GAL1, RGS9BP, SLC13A1, KMO, ALDH1A1,
EPB41L4B, HORMAD2, CTH, CRHBP, ALDH5A1, SCNN1G, STARD4, STK32B, SYT2, PROX1, AKR1E2, TF, NUDT12, LRAT, TAT, SACK1G, KCNJ5, PCK1, SDC1, MB21D2, NECTIN3, SULT2A1, ACSL5, SLC13A5, GCKR,
GATA6, ERN2, NNMT, FHL2, PSD2, SLC44A3, SLC25A4, SCGN, CLGN, ACVR1B, DPF3, AGXT, TGFA, RIMS3, EVA1A, POLD1, SYNDIG1, TECTA, USH1C, CMKLR2, CLDN10, AFMID, ABCC8, CDO1, CNTNAP5,
FOXS1, LRATD1, SCNN1B, VTCN1, AQP8, FGB, BAIAP2L1, AGXT2, ARHGEF5, SLC17A1, C6, NR5A2, BMP10, EHD3, NCR1, PRRG4, GAS2, SLC6A20, GPR15, MSMO1, GRB14, SIGLEC1, PLG, ALB, EXPH5,
CUX2, TARS3, CHRNA9, ANO1, TTBK1, KLKB1, ARSG, SLC25A45, SLC10A1, SLC45A2, FAM240B, CDH7, SIDT1, MBP, HMGCS2, HNF1B, ELF3, DPP4, RANBP3L, ROS1, CFAP74, DNAH9, RASGEF1B, ASB15, OIT3,
MICAL2, CCDC158, FAM81A, ACSM4, CPB2, C8A, PSEN2, HYOU1, CLDN1, MASP1, CXCL11, CACNA1D, CHRNA2, ADCYAP1, LEPR, GGH, AP1M2, TNFRSF9, FBXO31, SCTR, HHIP, ADGRG7, MOCS1, PAX9, G6PC1,
DSC2, TRPM3, HAPLN4, APOF, PARP9, KLK7, CGNL1, COL18A1, KCNMA1, MGMT, BRI3BP, CCNJL, SDR42E1, GUCA1ANB-GUCA1A, ATP2B2, PRRT1B, MYO5C, SEC16B, CARD11, RELN, FAM221A, FDFT1, SLC35D4, ANKFN1, PAQR5,
PKHD1, GPR156, FN1, EPS8L3, MEF2C, SORBS2, CELF4, GCK, HABP2, F11, DAB1, RNF144B, NFASC, CYB5A, GSTO1, DSG2, SLC26A8, PCSK6, PKLR, SIGLECL1, FBXO39, PLSCR5, CRYBA4, HAVCR2, RMDN2,
GLUD1, ADH1A, NEDD4L, DEFB115, SLC51A, UGDH, DLG2, SLC6A11, BACE1, FGA, SLC7A2, PYGO1, DIO2, SLC16A12, PLXNA4, AREL1, SGPP2, ABCC2, SLC25A48, NPFFR2, TTLL8, C5, AHSG, GABRB2, RHPN2,
PAQR7, ADGRA1, TDO2, ATP6V1G3, DNAH7, FOXA3, TFF3, HPX, PREB, SVOP, FOXD1, AFF4, TM4SF20, SP5, TMPRSS11E, XKR9, POU2AF1, ST8SIA5, RCL1, SCN8A, TIMD4, SLC25A25, IL23R, COLEC10, KIAA0319,
AOC1, ATF5, DNAJC12, TTR, NADK2, LEMD1, SLC22A23, ENPP6, ALPL, ELP4, HPSE, GSTK1, IL6R, ABCG5, SCLY, MOCOS, TRPA1, CORIN, CERS4, SLC1A1, SLC51B, UNC5D, CFAP99, SLC25A47, FCRL3,
DLGAP2, MAPT, CDH1, PCK2, TM4SF4, STEAP4, NUGGC, SCEL, HMGCS1, ST6GAL1, SLCO1A2, FGG, CMBL, PPFIBP2, NELL2, HTATIP2, TDRD1, RHBG, ZNRF3, TRIM40, CCDC152, KYNU, EPHA1, CNGA3, TIGD4,
IQSEC3, C3, KRT8, TUFT1, CRYZ, APOH, VNN1, GMDS, PHF21B, ADH1B, SV2C, AMBP, RND1, ADK, A1CF, GYS2, ACOD1, CALHM6, ABCG8, PRLR, F7, SACK1F, ABHD2, HKDC1, TTC39B,
DCDC2, HSD17B11, RBM47, CAT, IL31RA, ZBBX, RBP4, SLC2A2, BBOF1, TMPRSS11F, DCPS, TCP11L1, GPLD1, UNC80, HOMER1, ABCB11, ADTRP, AMDHD1, P2RY6, WWC1, RIMKLA, CXXC4, VPREB1, GCLC, CEMIP,
RIMS2, NAAA, PSD3, PTP4A1, TFF2, PTPN3, AICDA, CYP7B1, SUCNR1, FLT3, ENTPD5, DDAH1, TICAM1, CRHR2, PCSK1, IGF2BP1, MAP3K13, PKP2, GP2, SMPD3, IQUB, TOX3, FGFBP3, IGSF11, NPNT,
ZNF618, TLCD4, AKR1D1, CYP27A1, COL6A5, PLCXD3, SOWAHB, VWA3B, GRAMD1C, DPYS, TNFRSF19, PLPP4, BRSK1, IL22RA1, THNSL1, GUCA1A, FRK, MROH2B, SLC25A27, INHBA, ACADSB, GRB7, MTTP, IFNLR1, KCNS3,
TAFA5, BMAL1, AGMAT, F2, ADCY8, PALM3, HPGD, VSNL1, MFSD2A, SALL1, KCNQ5, SEPSECS, KCNK1, NLN, UGT8, SCRN1, LECT2, QTGAL, ANKH, TAS1R2, PDIA4, PLS1, ASGR2, AQP9
